Cell type: superior cervical ganglion NPY neuron, peripheral nervous system
Species: Homo sapiens
Database: Human Reference Atlas ASCT+B tables
Located in: superior cervical ganglion
Organ: peripheral nervous system
References: Baffi (1992) https://doi.org/10.1016/0006-8993(92)90591-V; https://doi.org/10.1016/0006-8993(92)90591-V

Protein markers (1):
- NPY (neuropeptide Y)
